Organism: Mus musculus
Source: DoRothEA, low-confidence levels D and E
Confidence scale: A (highest, curated) to E (lowest, predicted from motifs or co-expression)

Confidence E, positive mode of regulation (296):
Card14, Cfap54, Ago3, Grm6, Cyp2d26, Cbfa2t2, Med23, Zfp248, Pidd1, Med12, Cyp2d10, Rbm5, Eif2b5, Atat1, Tmem45a2, Mbd1, Srrm1, Rhbg, 3830403N18Rik, Mapk8ip3, Adam32, Map3k15, Myt1l, Npffr1, Sfi1,
Sec14l4, Dph7, Cyp2d22, Anks4b, Atp10b, Zkscan16, Cyp2d34, Xlr, Ogt, U2af1, Zfp276, Tvp23a, Fsd1, Dip2a, Nisch, Pigg, Cfap74, Zfp974, Brf1, Nadsyn1, Rnf166, Xlr5c, Slc36a2, Rbm33, Wdr90,
Ift140, Slc5a5, Vsig1, Cfap97d1, Abcd4, Strada, Spdye4b, Prpf39, Mylk3, Sult5a1, Rpain, Polg2, Zfp78, B4galnt2, Svop, Pkd2l2, Csad, Rnf222, 1700013H16Rik, Slc60a2a, Mtf2, Sly, Exd1, Stag3, Atxn7,
Pla2g4b, Hnrnph1, Hps4, Plag1, Ttll3, Unk, Dido1, Pcdh11x, Slx, Clasrp, Trim72, Hectd4, Spdye4a, Fam193b, Acin1, Ccdc62, Slc23a1, Phykpl, Smpd3, Cdh3, 3110040N11Rik, Trmu, Cyp2d9, Ccdc198, Cfhr1,
Slc15a1, Klc1, Thoc1, Wdr37, Lrig2, Celsr3, Fer1l5, Klc3, Trim41, Nphs1, Haus5, Hap1, Casp2, Scly, Dnaaf1, Irf3, Fsd2, Slxl1, Ubap1l, Tmem45a, Wdr73, Slc60a2c, Boll, Unc80, Lrch4,
Man2c1, Atcay, Cul9, Spns1, Leng8, Kcna7, Tmem52b, Akap5, Rbm4, Zc3h11d, Stx16, Plcg1, Grk2, Mipol1, Sag, Dmtf1, Mfsd2b, Dnhd1, Slc9a4, Vps53, Kctd19, Tsc2, Maskbp3, Safb, Tnk2,
Cep131, Ubn2, Ap1g2, Miox, Ccnt2, Spdya, Atg4b, Phf8, Rnf44, Xrcc3, Xlr5b, Zswim8, Cyp2d11, Tjap1, Mau2, Xkr4, Anapc2, Doc2a, Arl6ip4, Gripap1, Phka2, Sgsm2, Xlr5a, Mgat4c, Serpina10,
Mdm4, Rnase10, Setd5, Acbd7, Cyp2d40, Sytl1, Iapp, Hypk, Cpt1b, Shisa9, Dnajc5b, Ms4a10, Cox6b2, Tll2, Cdrt4, H4f16, Kansl1, Asb3, Dhx34, Gabrg3, Tnrc6b, Ptov1, Atad2b, Ccnl2, Rhd,
Ca5a, Arhgef1, AU040320, Dnajc22, Lpo, Sult1b1, Ift172, Zfy2, Proser3, Mrpl38, Wnt7b, Gsg1, Cnot3, Snrnp70, Izumo2, Tmem266, Eppin, Gga3, Dydc1, Piwil1, Dmtf1l, Rasef, Spib, Cdk11b, Atxn3,
Myo15b, Snhg4, Slc13a5, Sycp3, Ubap2, Mrnip, Mutyh, BC035947, Sugp2, Disp2, Septin14, Hhla1, Mzf1, Lrrc74b, Pogz, Sec61a2, Polr2j, Zkscan1, Tmem63a, Gpr173, Prr3, Zfy1, Cnr2, Cdk5rap3, Slc60a2b,
Pnisr, Slc6a11, Adgrf1, B3gnt6, Rnft2, Hes2, Slc7a14, Trim38, Ptcd3, Cfap44, Bcl2l14, Safb2, Msantd1, Prmt8, Mab21l3, Mas1, Cyp2d12, Ankzf1, Kmt5c, Nuggc, Mink1, Clk3, Ankhd1, Spp2, Ten1,
Epcip, Crocc, 1700040F15Rik, Osbpl2, Trim52, Rab3b, L3mbtl1, Ccdc30, Tmem212, Dis3l2, Msh5, Tubgcp6, Lrrc37a, Khdc4, Zfp420, Draxin, Pde6a, Fgf5, Wdr27, Ddx39b, Pabpc1l

Transcription factor: Zbtb8b (zinc finger and BTB domain containing 8b)
